breast
Homo sapiens, TISSUES (Jensen lab), knowledge channel; confidence from 1 to 5

The fore or ventral part of the body between the neck and the abdomen.

Identifier: BTO:0000149
Parent terms: is a female reproductive gland; is a excretory gland; part of thorax
Child terms with annotated genes: mammary gland (411); breast epithelium (3)
Aspect: BrendaTissueOBO

Genes annotated directly: confidence 4, UniProtKB-RC (414):
CALCOCO2 PRL JARID2 TXNRD1 AGR2 NADSYN1 PIGM OASL ZSCAN32 RABEP2 HM13 ZNF146 RUVBL2 SGK3 AFG2B HHEX ACTR6 PIK3IP1 HMGA1 FN3KRP WNT7A CYP2C9 KRT19 KIF15 SNX29
NUTF2 GNAI2 BAG1 TLE1 ARHGAP8 A1BG MEOX1 BICDL1 AQR OVOL2 KCTD17 RCAN1 RPL30 CYP4Z1 ZNF574 TMEM51 ATP8B2 CCPG1 MRPL17 TCTN1 CTNNBL1 CIP2A UBOX5 LY6E DCTN5
CANT1 KCNJ11 COQ8A ARL2BP SLC25A4 TRIM16 DBNL RAB34 SUN1 PDZRN4 CSN2 UCK1 UFM1 AURKA BIRC5 COQ8B PGAP1 ACVR2A E2F8 FBH1 CYP2C8 LGR6 PSME4 S100A2 DUSP5
NEU4 ESR1 LTF CCNG1 IL22RA2 LAMP1 NUDT1 CRISPLD2 PARP9 MPP7 ZDHHC12 PRRC2C PARVA CMYA5 GSDMD LMCD1 ATP2C1 SDR42E1 SEPTIN1 GPR157 ITIH5 PRR5 PLD3 SPTSSB POLL
NAT10 TIMM8B SERINC2 ZC3HC1 MAGI3 TMEM256 OAZ3 USE1 HPX ZBTB45 NRP2 F8WBD0_HUMAN AMPH MLST8 LDAF1 B3GALNT2 SPDEF SERPINB5 CDK5R1 DLG4 SNTB2 SLC16A11 SLAMF8 TPRG1 EXOC2
ZNF394 SGO1 ACADSB SCPEP1 PLPP6 CNOT4 FGB TPD52L2 AHSG ADAM11 ANKFY1 MAX LRRC26 ESRP1 MTPAP RDH5 NRP1 NAGPA NRIP1 ATP11B TBC1D16 CLMN SFXN1 TUBG2 SPIN2B
SREK1 GRPR PES1 NBPF12 PCBP2 RPL7 RCC1 BTN3A3 WNT3A GALNT6 UBR4 DEAF1 PTPRU POP5 GGT6 NCAPD2 MARVELD3 PARP10 GOLGA7 CMC2 NBPF15 KRT16 GSTK1 ERGIC3 PTPN6
GLRX2 RBMX TSPAN17 RAB4B SIGMAR1 FUT7 ATXN3 ATG16L1 PGLYRP2 FASTKD1 VEGFA MFGE8 CTTN MRPL41 IFT22 VTN HCFC1 UXT EDARADD COG7 TMEM198 CXCL16 CDC42EP1 NEK4 RPUSD4
COA3 BTN1A1 CNOT11 CDKN2C NOP16 SLC35C1 BACC1 ORAI1 FOXA1 PARM1 PKD2 QRSL1 RPS19BP1 MLPH SEC62 SYTL2 SLC24A5 ADK CYP2A6 SORT1 CCDC107 CSN3 SMPD4 RABEPK CSN1S1
ACTG2 SMC5 ARL8A NEU3 PHB1 SLCO1B1 USP46 CDK7 ZNF696 SLC52A3 SPHK1 RBM22 RNF20 FOXR2 S1PR5 AZGP1 ZCCHC7 TUBD1 RAB27A LIMS2 AACS MUC15 FABP7 SUCLG2 HSPA9
PREX2 NR2F2 COL9A1 C14orf93 SNAI1 NBPF10 ATP6V1H PRKAA1 NR1H2 MIMS2 BFSP1 EPN1 PPP1R14C ZNF485 PTP4A2 PODNL1 COMMD4 TBX6 FGFR4 LIN7A NEK2 SCD TBC1D10A COQ10A MUCL1
NPHP3 SVEP1 GGA2 HACL1 DEPTOR PIK3C2B MTA2 NBPF9 BTC CLEC3A PTPRR ZNF668 LSM14A USP51 SHC1 COPS7A TDO2 DAZAP2 DIXDC1 STAP2 BIN2 FGGY MTFMT MRPL20 HDAC2
WDR1 TMTC1 DOK7 FGFR2 TFAP2C OSGIN1 PTGES FABP3 CEL TIGD5 SDHC MTA1 BRCA1 DYSF EXOSC2 PDLIM7 PLAGL1 DOC2A DONSON CBR1 F2 HP CHAD ESR2 DIPK2B
CEP57 ZFYVE1 TRADD CYREN WNT7B XYLB LAMA5 DDX19B TMEM116 UBTD2 ABCC11 HMMR PLEKHA8 EXOC7 ZNHIT3 UGT2B15 RABGAP1 WDR59 RPP14 HCFC1R1 APCDD1L ESCO1 EEPD1 SLC61A1 RBCK1
CLDN7 AKR1D1 RNF128 MAGED2 ZNHIT6 RPL10 SEPHS1 KMT5B CARS2 RNF135 DFFA NOD1 HPN QARS DCT MCL1 GSDME DSEL KIAA1217 FBXW2 ACACA NOD2 MYO18A ANKRD17 SLC6A14
THSD4 ITPRID2 GHDC CYP2U1 ACYP1 PGAP2 CYB561 CHEK2 EIF4E2 ARMC10 GAL3ST4 SUCO SDC1 PRKD2 PUS1 SLC35E2B SHMT1 KLC2 ZNF467 ST6GALNAC2 MMP19 C1orf115 TBC1D17 RNF40 PIK3C2G
TUBB6 SRP68 WNT4 CALML4 CYTIP CLCN7 FERRY3 SIK3 ROPN1B BRME1 CD320 ESF1 BECN1 FXYD3
